regulation of cellular response to growth factor stimulus
Sus scrofa, Gene Ontology annotations

Any process that modulates the rate, frequency, or extent of a change in state or activity of a cell (in terms of movement, secretion, enzyme production, gene expression, etc.) as a result of a growth factor stimulus.

Identifier: GO:0090287
Parent terms: is a regulation of response to stimulus
Regulates: regulates cellular response to growth factor stimulus
Child terms with annotated genes: regulation of BMP signaling pathway (57); regulation of vascular endothelial growth factor receptor signaling pathway (11); regulation of fibroblast growth factor receptor signaling pathway (13); regulation of neurotrophin TRK receptor signaling pathway (3); negative regulation of cellular response to growth factor stimulus (56); regulation of cellular response to vascular endothelial growth factor stimulus (21); regulation of cellular response to transforming growth factor beta stimulus (72); regulation of cell chemotaxis to fibroblast growth factor (4); regulation of cellular response to hepatocyte growth factor stimulus (1)
Aspect: biological process
Evidence codes: IEA electronic annotation

Genes annotated directly (1):
- INTS9 (integrator complex subunit 9): involved in, IEA

Further genes annotated to more specific terms (153):
ADAM17 ADAMTS12 ADAMTS3 ADAMTSL2 AGT AGTR2 APLN ARK2C ASPN ATP2B4 BAMBI BCL9L CCN1 CD109 CD63 CDKN1C CER1 CHRD CHRDL1 CHRDL2 CIDEA CILP CRB2 CREB3L1 CREBBP
DAB2IP DLL1 DLX1 ELAPOR2 EMILIN1 ENG EP300 ERFE FAM89B FBN1 FBN2 FBXL15 FERMT1 FGF1 FGF16 FGF18 FGF4 FKBP8 FLCN FOXD1 FST FSTL3 GDF2 GDF3 GDF5
GIPC1 GLG1 GPC1 GPR155 GRB10 GREM1 HIPK2 HRG HTRA3 IL17F IL17RD IL4 ING2 ITGA3 ITGA5 ITGB1 ITGB3 JCAD KDR LATS1 LATS2 LDLRAD4 LOC100520248 LRIT3 LRP2
MEN1 MT3 MYOCD NBL1 NEDD4 NGLY1 NKX2-1 NOG NOTCH1 NR2F2 NREP NRP1 NRROS NUMA1 OVOL2 PALS1 PIK3CB PMEPA1 PPP1R8 PRDM16 PRKD2 PROX1 PTPN1 ROBO1 SCUBE3
SDCBP SEMA6A SFRP4 SHISA2 SKI SKIL SKOR1 SKOR2 SLIT2 SMAD2 SMAD4 SMAD6 SMAD7 SMURF2 SNW1 SNX6 SOST SOSTDC1 SOX11 SPRED1 SPRED2 SPRY1 SPRY2 SPRY3 STK11
STRAP STUB1 SULF1 SULF2 TFAP2B TGFBR3 TGFBR3L THBS1 TMEM108 TMEM204 TMEM53 TNFAIP6 TRIM33 TWSG1 UBE2O USP15 VASN VEGFA VTN VWC2 VWC2L WFIKKN1 WFIKKN2 WNT1 ZBTB7A
ZNF423 ZNF451 ZNF703
